Organism: Homo sapiens
Source: Harmonizome dataset CTD Gene-Chemical Interactions
Set type: chemical
Association: gene-chemical associations by manual literature curation
Measurement: association by literature curation

Genes (14):
- ACMSD (aminocarboxymuconate semialdehyde decarboxylase)
- CAT (catalase)
- CES1 (carboxylesterase 1)
- ELOVL2 (ELOVL fatty acid elongase 2)
- ELOVL5 (ELOVL fatty acid elongase 5)
- HNF4A (hepatocyte nuclear factor 4 alpha)
- INS (insulin)
- LPL (lipoprotein lipase)
- MLX (MAX dimerization protein MLX)
- MLXIPL (MLX interacting protein like)
- NR1H3 (nuclear receptor subfamily 1 group H member 3)
- PPARA (peroxisome proliferator activated receptor alpha)
- TH (tyrosine hydroxylase)
- TNF (tumor necrosis factor)

Set: Fatty Acids, Unsaturated
Link: http://ctdbase.org/detail.go?type=chem&acc=D005231
